Gene set: TG(15:0/22:5(7Z,10Z,13Z,16Z,19Z)/22:6(4Z,7Z,10Z,13Z,16Z,19Z))
Species: Homo sapiens
Database: Harmonizome dataset HMDB Metabolites of Enzymes
Link: http://www.hmdb.ca/metabolites/HMDB43770
Set type: metabolite
Association: protein-metabolite associations by manual literature curation
Measurement: association by literature curation

Genes (34):
APOA4, LIPF, PNLIPRP2, APOB, DGAT1, CPT1A, SLC27A1, CEL, CETP, APOE, CES1, MOGAT1, PLB1, LIPA, LIPC, PNLIPRP1, APOA5, APOC3, DGAT2, LIPE, MGLL, MTTP, PNLIP, CPT2, CD36,
MOGAT3, LPL, APOA1, CPT1B, MOGAT2, LIPG, P4HB, PNPLA3, PNPLA4
